GO term: cellular response to triglyceride
Species: Mus musculus
Database: Gene Ontology annotations
Description: Any process that results in a change in state or activity of a cell (in terms of movement, secretion, enzyme production, gene expression, etc.) as a result of a triglyceride stimulus.
Identifier: GO:0071401
Synonyms: cellular response to triacylglyceride; cellular response to triacylglycerol
Parent terms: is a response to triglyceride; is a cellular response to lipid; is a cellular response to oxygen-containing compound
Aspect: biological process
Evidence codes: IEA electronic annotation; ISO sequence orthology; ISS sequence or structural similarity

Genes annotated directly (2):
- Gpld1 (glycosylphosphatidylinositol specific phospholipase D1): involved in, ISS; ISO
- Xpo1 (exportin 1): involved in, IEA
